African swine fever virus pig/Kenya/KEN-50/1950: curated Gene Ontology annotations
Source: UniProt-GOA
Evidence codes: ISS sequence or structural similarity

host cell Golgi apparatus (cellular component, GO:0044177)
- Ken-070 (CD2 homolog): located in, ISS

host cell cytoplasm (cellular component, GO:0030430)
- UBC (Ubiquitin-conjugating enzyme E2): located in, ISS
- Ken-005 (Protein L83L): located in, ISS
- Ken-054 (Structural protein A137R): located in, ISS
- Ken-123 (SUMO-1 cysteine protease S273R): located in, ISS
- Ken-091 (Protein B602L): located in, ISS
- Ken-105 (Phosphoprotein p30): located in, ISS
- Ken-046 (Inhibitor of apoptosis protein): located in, ISS
- Ken-146 (Probable AP endonuclease): located in, ISS
- Ken-124 (DNA topoisomerase 2): located in, ISS
- Ken-060 (Uncharacterized protein K205R): located in, ISS
- A238L (IkB-like protein): located in, ISS
- Ken-038 (Protein MGF 360-14L): located in, ISS
- Ken-043 (Protein MGF 505-7R): located in, ISS
- 032 (Protein MGF 360-9L): located in, ISS
- Ken-072 (Minor capsid protein M1249L): located in, ISS
- Ken-143 (Deoxyuridine 5'-triphosphate nucleotidohydrolase): located in, ISS
- Ken-121 (Protein D345L): located in, ISS
- Ken-133 (Serine/threonine-protein kinase 1): located in, ISS
- Ken-128 (Protein H339R): located in, ISS
- Ken-085 (FAD-linked sulfhydryl oxidase): located in, ISS

host cell endoplasmic reticulum (cellular component, GO:0044165)
- Ken-053 (Apoptosis regulator Bcl-2 homolog): located in, ISS

host cell endoplasmic reticulum lumen (cellular component, GO:0044166)
- Ken-013 (Protein MGF 110-6L): located in, ISS

host cell endoplasmic reticulum membrane (cellular component, GO:0044167)
- Ken-138 (Inner membrane protein p54): located in, ISS
- Ken-153 (Transmembrane protein I329L): located in, ISS
- Ken-069 (Lectin-like protein EP153R): located in, ISS
- Ken-119 (Minor capsid protein p17): located in, ISS

host cell endoplasmic reticulum-Golgi intermediate compartment (cellular component, GO:0044172)
- Ken-011 (Protein MGF 110-4L): located in, ISS

host cell membrane (cellular component, GO:0033644)
- Ken-144 (Inner membrane protein pE248R): located in, ISS

host cell mitochondrion (cellular component, GO:0033650)
- Ken-053: located in, ISS

host cell nucleus (cellular component, GO:0042025)
- UBC: located in, ISS
- Ken-105: located in, ISS
- Ken-146: located in, ISS
- Ken-104 (Polyprotein pp220): located in, ISS
- A238L: located in, ISS
- Ken-128: located in, ISS

host cell plasma membrane (cellular component, GO:0020002)
- Ken-070: located in, ISS
- Ken-004 (Inner membrane protein p22): located in, ISS

host cell rough endoplasmic reticulum (cellular component, GO:0044168)
- Ken-114 (mRNA-decapping protein g5R): located in, ISS

membrane (cellular component, GO:0016020)
- Ken-007 (Protein MGF 110-1L): located in, ISS

virion membrane (cellular component, GO:0055036)
- Ken-066 (Transmembrane protein EP84R): located in, ISS
- Ken-138: located in, ISS
- Ken-129 (Inner membrane protein H108R): located in, ISS
- Ken-144: located in, ISS
- Ken-070: located in, ISS
- Ken-142 (Inner membrane protein E199L): located in, ISS
- Ken-004: located in, ISS
- Ken-119: located in, ISS

ATP hydrolysis activity (molecular function, GO:0016887)
- Ken-118 (Early transcription factor large subunit homolog): enables, ISS

DNA polymerase activity (molecular function, GO:0034061)
- Ken-109 (Repair DNA polymerase X): enables, ISS

dUTP diphosphatase activity (molecular function, GO:0004170)
- Ken-143: enables, ISS

diphosphoinositol-polyphosphate diphosphatase activity (molecular function, GO:0008486)
- Ken-114: enables, ISS

mRNA 5'-triphosphate monophosphatase activity (molecular function, GO:0140818)
- Ken-113 (mRNA-capping enzyme): enables, ISS

ubiquitin conjugating enzyme activity (molecular function, GO:0061631)
- UBC: enables, ISS
